Organism: Homo sapiens
Source: DisGeNET, all sources
Class: Finding

Score 0.1 to 0.3 (22):
- ALOX12B (arachidonate 12-lipoxygenase, 12R type)
- FBN1 (fibrillin 1)
- HRAS (HRas proto-oncogene, GTPase)
- LMNA (lamin A/C)
- NTRK1 (neurotrophic receptor tyrosine kinase 1)
- PAH (phenylalanine hydroxylase)
- POLD1 (DNA polymerase delta 1, catalytic subunit)
- SULT2B1 (sulfotransferase family 2B member 1)
- TGM1 (transglutaminase 1)
- WRN (WRN RecQ like helicase)
- ADAMTSL2 (ADAMTS like 2)
- ZMPSTE24 (zinc metallopeptidase STE24)
- ABCA12 (ATP binding cassette subfamily A member 12)
- PHGDH (phosphoglycerate dehydrogenase)
- PSAT1 (phosphoserine aminotransferase 1)
- SMARCAD1 (SNF2 related chromatin remodeling ATPase with DExD box 1)
- ALOXE3 (arachidonate epidermal lipoxygenase 3)
- GNPTAB (N-acetylglucosamine-1-phosphate transferase subunits alpha and beta)
- SDR9C7 (short chain dehydrogenase/reductase family 9C member 7)
- CYP4F22 (cytochrome P450 family 4 subfamily F member 22)
- NIPAL4 (NIPA like domain containing 4)
- LIPN (lipase family member N)

Disease: Lack of skin elasticity
UMLS: C4021998
